Organism: Homo sapiens
Source: miEAA, GO Annotations indirect mature

microRNAs (40):
- hsa-miR-4422
- hsa-miR-1305
- hsa-miR-548ac
- hsa-miR-190a-3p
- hsa-miR-548bb-3p
- hsa-miR-218-5p
- hsa-miR-6134
- hsa-miR-513a-3p
- hsa-miR-128-3p
- hsa-miR-3192-5p
- hsa-miR-548e-5p
- hsa-miR-550b-3p
- hsa-miR-374b-5p
- hsa-miR-1247-3p
- hsa-miR-6086
- hsa-miR-627-3p
- hsa-miR-5011-5p
- hsa-miR-513c-3p
- hsa-miR-548z
- hsa-miR-374a-5p
- hsa-miR-1277-5p
- hsa-miR-548d-3p
- hsa-miR-377-5p
- hsa-miR-148b-3p
- hsa-miR-7847-3p
- hsa-miR-410-3p
- hsa-miR-5692b
- hsa-miR-3924
- hsa-miR-6851-5p
- hsa-miR-6880-5p
- hsa-miR-369-3p
- hsa-miR-877-5p
- hsa-miR-3689d
- hsa-miR-5692c
- hsa-miR-6799-5p
- hsa-miR-548h-3p
- hsa-miR-5689
- hsa-miR-5580-3p
- hsa-miR-423-5p
- hsa-miR-3606-3p

microRNA set: regulation of T cell receptor signaling pathway (GO:0050856)
